Organism: Gallus gallus
Source: Gene Ontology annotations
Aspect: biological process
Evidence codes: IEA electronic annotation

Genes annotated directly (1):
- RELN (reelin): involved in, IEA

GO term: positive regulation of lateral motor column neuron migration
Any process that activates or increases the frequency, rate or extent of lateral motor column neuron migration.
Identifier: GO:1902078
Synonyms: up regulation of lateral motor column neuron migration; up-regulation of lateral motor column neuron migration; upregulation of lateral motor column neuron migration
Parent terms: is a regulation of lateral motor column neuron migration; is a positive regulation of motor neuron migration
Regulates: positively regulates lateral motor column neuron migration
